# double-strand break repair via classical nonhomologous end joining

Organism: Schizosaccharomyces pombe
Source: Gene Ontology annotations
Aspect: biological process
Evidence codes: IMP mutant phenotype; ISS sequence or structural similarity

An instance of double-strand break repair via nonhomologous end joining that requires a number of factors important for V(D)J recombination, including the KU70/80 heterodimer (KU), XRCC4, ligase IV, and DNA-PKcs in mammals. It does not produce translocations (as opposed to the alternative nonhomologous end joining).

Genes annotated directly (2):
- lig4 (DNA repair ligase Lig4): involved in, ISS
- xlf1 (XRCC4-like factor xlf1): involved in, IMP PMID:17038309; IMP (happens during mitotic G1 phase) PMID:25533340

Identifier: GO:0097680
Synonyms: canonical nonhomologous end joining
Parent terms: is a double-strand break repair via nonhomologous end joining
